familial hemophagocytic lymphohistiocytosis 2
Mus musculus, Alliance of Genome Resources disease annotations

A hemophagocytic lymphohistiocytosis that has material basis in an autosomal recessive mutation of the PRF1 gene on chromosome 10q22.1.

Identifier: DOID:0110922
Synonyms: FHL2; HLH2; HPLH2
Parent terms: is a autosomal recessive disease; is a Familial Hemophagocytic Lymphohistiocytoses
Evidence codes: IEA electronic annotation; TAS traceable author statement

Associated genes (1):
- Prf1 (perforin 1 (pore forming protein)): implicated, TAS (Prf1<tm1Sdz>) PMID:23160464; TAS (Prf1<tm1Sdz>) PMID:15069016 | implicated via orthology, IEA based on PRF1 (Hsa)
